# phosphatase complex

Organism: Homo sapiens
Source: Harmonizome dataset GO Cellular Component Annotations 2015
Set type: cellular component

A protein complex which is capable of phosphatase activity. (Gene Ontology, GO_1903293)

Genes (43):
CNEP1R1, CTDNEP1, CYCS, ITPR1, NCK1, NKD1, PPP1CA, PPP1CB, PPP1CC, PPP1R10, PPP1R12A, PPP1R15A, PPP1R3B, PPP1R9B, PPP2CA, PPP2CB, PPP2R1A, PPP2R2A, PPP2R2B, PPP2R2C, PPP2R2D, PPP2R3A, PPP2R5A, PPP2R5B, PPP2R5C,
PPP2R5D, PPP2R5E, PPP3CA, PPP3CB, PPP3R1, PPP4C, PPP4R1, PPP4R2, PPP4R3A, PPP4R3B, PPP4R4, PTPA, SHOC2, STRN, STRN3, STRN4, TOX4, WDR82

Link: http://amigo.geneontology.org/amigo/term/GO:1903293
